# MMAC

Organism: Homo sapiens
Source: Harmonizome dataset DepMap CRISPR Gene Dependency
Set type: cell line
Association: gene-cell line associations by sensitivity of cell line to gene knockdown
Measurement: relative cell proliferation

Melanoma cell line (Cancer Dependency Map)

Genes (587):
GUCY1B1, OR52B6, NFATC2, POTEE, ASB14, SRL, STX17, SASH1, SLC2A5, IKBIP, CCDC171, B9D1, DUSP10, ZC3HAV1L, C15orf61, USP38, ASPRV1, RIC8B, TCHP, SLC10A2, NRG1, MARCHF11, UCP2, VIM, RPEL1,
SPATS2L, CAPN7, SACK1G, CKM, CREB3L2, RDH16, WTIP, FZD10, NLRX1, TMEM125, WDR13, CYTH4, VWF, SLC2A9, CLK3, NAGK, GRB14, TMEM268, CIMIP4, UGT2A1, PLN, IRGQ, NUP62CL, GPR153, GPR3,
UBXN1, CIMAP1B, NR1D2, KRT6B, ZBTB48, IGIP, AURKC, TNFSF9, TCF15, CCSER2, WNT3A, PCYOX1, RPRM, HBD, FCRL2, FGB, LAG3, OR6B3, TPRX1, IGSF11, HAGHL, MSLN, VWC2L, ACTRT3, SLC22A17,
HILPDA, KLK6, KCNAB1, RAB3D, KCTD17, ZNF280D, SERINC2, MED12L, ALOX12, SCAND3, SLC68A1, SPX, RAD52, VWA5B2, NDRG4, SLC4A3, DNAH11, TFAP2A, BMP2, DCSTAMP, SCX, MTUS2, OR51I1, VPS26B, SH3BP4,
FHOD1, OR52N4, H2AP, BEND2, GIMAP6, OR10Z1, MAP2K1, UBLCP1, DNASE1L2, ITGB3, ASB15, NANOGNB, FAM171A2, REG1A, RECQL5, S1PR4, CBY2, KRTAP4-4, CCDC121, OR6B2, BRAF, RTP4, NTHL1, LRRC15, SYNPO2,
CYLC2, OR1J2, ZRANB3, OR52K2, MTHFD2L, SEMA5A, KCNS1, ITGAM, SAMSN1, DUSP4, ALAS2, SERPINB8, DEK, LMNB1, CRIP3, RASSF7, KCNH4, KRTAP21-2, NRSN2, UBQLN1, LRRC20, TACC2, GRM2, BCL7A, IFNB1,
AMH, ZNF77, OR13J1, OR1L1, AADAC, KRT36, TBX6, SEPTIN12, MYL1, CARF, CLDN12, CLDN8, SNX18, PPP3CC, OR52J3, OR6N2, CCL7, MXD4, NABP1, PPM1M, GABRB2, NEDD4, OR5K1, TRIM13, UGT1A1,
ITGA10, MBOAT4, STK11IP, GRM6, FBXO42, RAP1GAP2, PTPN5, RHOBTB1, HNRNPA3, WFDC8, NANOS1, ZFAND2A, PKP1, ATRNL1, PDGFD, SOX10, PHF11, KRT26, GMEB1, PYHIN1, QTMAN, FANCD2OS, STAP1, KRTAP10-5, NFE2L1,
HHIPL1, ACOT2, HLA-DQA1, DAAM2, IQCJ, OSM, THOP1, SLC32A1, PGRMC1, NGLY1, CCL4, FBXW10, MARK1, FAM177B, ZNF575, ZIC1, LRRFIP1, FBXW10B, TOMM6, AMOT, OXGR1, CAMK2N1, UPF3B, ASB4, TBCCD1,
CCDC144A, CEACAM16, MUC12, KRT86, SP6, CNR1, TMEM132D, CD70, PTPRR, HOXA4, UTS2, CALY, RUNX3, ASNS, MAPK1, EFCAB6, ZNF230, PWWP3A, CCDC6, MYO1G, MTNR1A, FANCE, PLA2G6, NPTX1, HMHB1,
DCC, RAB40A, TMEM151A, CTSL, FMR1NB, CIMAP1A, RNASE10, LIPT2, UQCC5, IRF4, LTC4S, MYRIP, PTHLH, CEP164, PRM1, SOX5, TOMM20L, ZIM2, PRKG2, TRPC4AP, TREML4, PADI4, TMEM26, SPR, PTPRK,
CAMK2D, DPP10, PHYHD1, C8orf74, RLF, LRRN4, GLIS3, CH25H, ATL3, CLIP3, ZNF502, TNFRSF4, NR0B1, RGL1, CORT, PROS1, DCK, CLCA2, ODAD3, CHRNA1, PKNOX2, C5AR2, PITPNM2, CXorf66, KIAA1614,
SELENON, AAAS, TSSK2, ELAVL1, C14orf180, EIF2AK2, AKAP1, SLC31A2, MTA2, DPPA5, PRDX1, FGFBP3, PRTN3, SPAG17, TMCC3, SERTAD2, OR5K4, COL10A1, EAF2, PLTP, FUT5, LILRA4, RASAL1, MEP1B, KCTD16,
IL6, TNFRSF9, SIPA1L3, LMO7, AACS, ANKRD13A, C1QTNF2, ZNF32, SH2D1B, STC1, NAGS, SERPINA5, PXMP4, ZNF257, WDR6, MAP1B, TXNDC9, TBX2, ALDH3A1, ADCY9, ZNF439, PCDHA10, LEO1, RIMS1, NIPSNAP3B,
ZNF708, NEXMIF, TLX3, C1QL4, TBC1D8B, COMMD2, TUBB4A, CHRNB2, TMEM61, KLF13, ZNF404, SLX4, ALPK2, C11orf91, SOCS3, ALDH1A3, SLC6A7, MORN5, NAV2, SIGLEC15, BCAT2, DDX4, HGSNAT, OR2J2, ZNF44,
RSRP1, NEK9, SFXN4, DAGLA, TSPAN13, ADAMTS2, FCHO2, ENGASE, CDH8, KDM5C, KCNG3, FZD7, SLC6A9, RUSF1, MPZL2, RNF207, C10orf88, CATIP, MFAP2, HNRNPLL, DGCR6L, ELOA, MYBPH, TAGLN, EME1,
ZSCAN32, UBAP2L, WNT10B, ADGRE5, PHACTR3, DNAH12, ZNF229, ARG1, SPTB, SUPT3H, ZEB2, R3HDM4, LGI3, ITGB8, STOML3, KPLCE, PLCB2, MT1H, CRELD1, NPY2R, FSD2, EDA, B3GNT7, CLDN25, CDC42BPG,
NHLH1, OR2D3, C1QL3, CHAT, MYLK, MCM9, FGF18, MTMR6, CP, TTLL1, TMEM185A, RASSF8, BMX, SIRT4, COL6A6, C2orf78, DAPL1, MED25, MT1M, TRIOBP, CTSC, MAFF, FAHD2B, SPACA9, FOXN1,
PRKCQ, SCNM1, POLR3D, ASPSCR1, TRERF1, TMOD3, TUBB6, EIF2AK4, PNMA2, DZIP1L, HERC1, CLEC4F, RGS6, SNAP25, PARP8, NUDT1, LPCAT1, AADAT, TBK1, NRBP2, MAL, CDC42BPA, USP24, IMPA2, ZKSCAN3,
AMPH, ZNF358, HNRNPR, KLK11, CTXN3, STON1, NGB, WIPF2, STXBP6, CACNA1H, GPD1, KCNA5, DEDD2, TJP3, OR52E8, CHGB, KLHL32, CHTF18, KRTAP9-6, RUNDC1, NEUROG1, TXNDC12, RCOR1, PDXP, ERCC8,
PLAA, CNTN2, CDK14, PPP6C, ATG14, CHRNE, MBD2, NTN1, MARCHF10, SPN, ZNF248, ETV3L, DDI2, ZBTB40, TMEM135, OR5W2, OR8A1, BMP6, TTLL4, OR2A14, ASAP2, EPHB3, DMRTC2, TMEM176B, PARD3B,
SKAP2, SLC15A3, RXRG, EGR2, TTC16, PNPLA5, RBM41, THYN1, RBM12, SUSD1, SETD6, HIKESHI, BTN2A2, TMEM92, FAM162B, PLS3, SMIM1, THPO, DRAP1, MS4A5, PRPSAP2, ABCA12, CBLL1, SLC6A11, OGFR,
METTL23, ITCH, SLC6A16, RPS6KA4, DUSP13B, ZNF681, AUH, RGS20, TRIM32, SLC30A2, MTERF2, CELF2, ZNF850, ADCY6, SOX15, WNT6, APOL6, DEFB116, TOX3, GJA3, CRTAC1, CLEC4C, EDN3, DRG2, H4C7,
SLC6A12, FRMD8, CYB5R4, HMGB4, TMEM67, KRTAP10-2, ZNF765, HEXIM1, DENND6A, IPO4, SLC7A14, ZNF213

Link: https://depmap.org/portal/cell_line/ACH-002084
